# 'de novo' cotranslational protein folding

Organism: Escherichia coli K-12
Source: Gene Ontology annotations
Aspect: biological process
Evidence codes: IBA biological aspect of ancestor; IDA direct assay

The process of assisting in the correct noncovalent assembly of the ribosome-bound nascent chains of a multidomain protein whilst other parts of the protein are still being translated.

Genes annotated directly (1):
- tig (trigger factor): acts upstream of or within, IDA PMID:8633085 | involved in, IBA

Identifier: GO:0051083
Synonyms: 'de novo' co-translational protein folding; multidomain protein assembly; nascent polypeptide association
Parent terms: is a 'de novo' protein folding
